# C1QTNF1-AS1 (C1QTNF1 antisense RNA 1)

Organism: Homo sapiens
Source: LncTarD

Positively regulated targets (1):
- SOCS3 (suppressor of cytokine signaling 3): Hepatocellular carcinoma, ceRNA(miR-221-3p), cell proliferation(-);cell migration(-);cell invasion(-);apoptosis process(+); Hepatocellular carcinoma, ceRNA(miR-221-3p), cell proliferation(-);cell invasion(-);cell migration(-);apoptosis process(+);JAK/STAT signaling pathway(-); PMID 31069760, 31222560
